# Nagashima-type palmoplantar keratosis

Organism: Homo sapiens
Source: Alliance of Genome Resources disease annotations
Evidence codes: IAGP association of genotype and phenotype

A nonepidermolytic palmoplantar keratoderma characterized by mild, well-demarcated, diffuse erythematous hyperkeratosis that is nonprogressive after the second decade of life which extends onto the dorsal surfaces of the palms and feet and the Achilles tendon area, with a high frequency of hyperhidrosis on the palms and soles and without flexion contractures or constricting bands that has material basis in homozygous or compound heterozygous mutation in the SERPINB7 gene on chromosome 18q21.33.

Associated genes (1):
- SERPINB7 (serpin family B member 7): implicated, IAGP

Identifier: DOID:0070555
Synonyms: NPPK; palmoplantar keratoderma Nagashima type; PPKN; SERPINB7-RELATED CONDITION; SERPINB7-RELATED DISORDERS
Parent terms: is a nonepidermolytic palmoplantar keratoderma; is a autosomal recessive disease; is a Diffuse Palmoplantar Keratoderma
